Gene list: Bone Marrow-myeloid Progenitor
Species: Homo sapiens
Database: Enrichr library Tabula Sapiens
Set type: marker genes of a cell type
Resource: https://tabula-sapiens-portal.ds.czbiohub.org/

Genes (100):
- RPL38 (ribosomal protein L38)
- RPL15 (ribosomal protein L15)
- RPL6 (ribosomal protein L6)
- RPL35A (ribosomal protein L35a)
- RPS27 (ribosomal protein S27)
- RPS15 (ribosomal protein S15)
- RPS18 (ribosomal protein S18)
- RPL23A (ribosomal protein L23a)
- RPL19 (ribosomal protein L19)
- RPL12 (ribosomal protein L12)
- RPS29 (ribosomal protein S29)
- MT-CYB (mitochondrially encoded cytochrome b)
- MT-CO2 (mitochondrially encoded cytochrome c oxidase II)
- RPS21 (ribosomal protein S21)
- RPL27A (ribosomal protein L27a)
- B2M (beta-2-microglobulin)
- RPS19 (ribosomal protein S19)
- RPL11 (ribosomal protein L11)
- NACA (nascent polypeptide associated complex subunit alpha)
- RPL7 (ribosomal protein L7)
- MT-ATP6 (mitochondrially encoded ATP synthase 6)
- RPS13 (ribosomal protein S13)
- RPS20 (ribosomal protein S20)
- GAPDH (glyceraldehyde-3-phosphate dehydrogenase)
- RPL7A (ribosomal protein L7a)
- RPL39 (ribosomal protein L39)
- RPL4 (ribosomal protein L4)
- MT-ND4 (mitochondrially encoded NADH dehydrogenase 4)
- RPLP0 (ribosomal protein lateral stalk subunit P0)
- PPIA (peptidylprolyl isomerase A)
- FTH1 (ferritin heavy chain 1)
- RPL30 (ribosomal protein L30)
- RPL10A (ribosomal protein L10a)
- RPL8 (ribosomal protein L8)
- RPS28 (ribosomal protein S28)
- RPL37A (ribosomal protein L37a)
- RPS27A (ribosomal protein S27a)
- RPL27 (ribosomal protein L27)
- RPS3 (ribosomal protein S3)
- RPL5 (ribosomal protein L5)
- RPS11 (ribosomal protein S11)
- RPL29 (ribosomal protein L29)
- RPS4X (ribosomal protein S4 X-linked)
- MT-ND5 (mitochondrially encoded NADH dehydrogenase 5)
- EEF1A1 (eukaryotic translation elongation factor 1 alpha 1)
- RPS24 (ribosomal protein S24)
- HMGB1 (high mobility group box 1)
- RPS5 (ribosomal protein S5)
- EEF1B2 (eukaryotic translation elongation factor 1 beta 2)
- RPS25 (ribosomal protein S25)
- RPL31 (ribosomal protein L31)
- RPL9 (ribosomal protein L9)
- RPLP1 (ribosomal protein lateral stalk subunit P1)
- FAU (FAU ubiquitin like and ribosomal protein S30 fusion)
- RPL41 (ribosomal protein L41)
- RPS6 (ribosomal protein S6)
- RPL3 (ribosomal protein L3)
- RPL18A (ribosomal protein L18a)
- H3-3A (H3.3 histone A)
- MT-CO1 (mitochondrially encoded cytochrome c oxidase I)
- RPS9 (ribosomal protein S9)
- MT-ND3 (mitochondrially encoded NADH dehydrogenase 3)
- MT-ND2 (mitochondrially encoded NADH dehydrogenase 2)
- RPLP2 (ribosomal protein lateral stalk subunit P2)
- MT-CO3 (mitochondrially encoded cytochrome c oxidase III)
- RPS3A (ribosomal protein S3A)
- HSP90AB1 (heat shock protein 90 alpha family class B member 1)
- PTMA (prothymosin alpha)
- NPM1 (nucleophosmin 1)
- RPL32 (ribosomal protein L32)
- HSP90AA1 (heat shock protein 90 alpha family class A member 1)
- TPT1 (tumor protein, translationally-controlled 1)
- TMSB4X (thymosin beta 4 X-linked)
- H4C3 (H4 clustered histone 3)
- RPS8 (ribosomal protein S8)
- RPS7 (ribosomal protein S7)
- RPS15A (ribosomal protein S15a)
- RPL14 (ribosomal protein L14)
- RPL37 (ribosomal protein L37)
- RACK1 (receptor for activated C kinase 1)
- RPL28 (ribosomal protein L28)
- RPL35 (ribosomal protein L35)
- HNRNPA1 (heterogeneous nuclear ribonucleoprotein A1)
- RPL18 (ribosomal protein L18)
- RPS14 (ribosomal protein S14)
- HNRNPA2B1 (heterogeneous nuclear ribonucleoprotein A2/B1)
- RPL21 (ribosomal protein L21)
- RPL13A (ribosomal protein L13a)
- RPSA (ribosomal protein SA)
- RPL34 (ribosomal protein L34)
- RPS2 (ribosomal protein S2)
- TMSB10 (thymosin beta 10)
- MT-ND1 (mitochondrially encoded NADH dehydrogenase 1)
- UBA52 (ubiquitin A-52 residue ribosomal protein fusion product 1)
- RPL36 (ribosomal protein L36)
- RPL22 (ribosomal protein L22)
- RPS23 (ribosomal protein S23)
- YBX1 (Y-box binding protein 1)
- RPS16 (ribosomal protein S16)
- RPL26 (ribosomal protein L26)
